# KLF16 (KLF transcription factor 16) (part 3 of 4)

Organism: Homo sapiens
Source: GTRD 20.06
Method: at least one ChIP-seq meta-cluster of the factor in the promoter, -1000 to +100 bp from the transcription start site

Bound genes, continued:
MOGAT3, ADD3-AS1, FOXN3, COQ10B, CSRP1-AS1, EML2, AL731577.1, ENSG00000167807, ZNF425, SACK1A, STMN1, NRTN, LTBP1, AC134312.6, ENSG00000280367, IER5, STAG3L4, MYL12B, MIR193BHG, IMPDH2, ARIH1, DDA1, ZNF714, RPL31, SMIM26,
ENSG00000258674, MIR7-3HG, LINC00964, ATG4C, LINC01011, GGA2, TRABD2B, PEG10, TTC39A, IL6R, ENSG00000229421, DHRS7, ZHX1, PIGBOS1, IL17RD, C10orf143, COQ8A, ENSG00000264538, RFXAP, CYP4F12, PGRMC2, VSIG10, ENSG00000267299, GOLGA2, SMG8,
ZNG1F, HMGB3, TMEM150B, XPNPEP1, SYT5, ESF1, SPOP, PCNX1, ENSG00000254699, UTS2B, ERFE, ENSG00000274322, ZNF423, RN7SKP4, MRPS27, INO80B-WBP1, LINC01291, SLIRP, KDM2A, RNF167, BMS1, ENSG00000262691, CACNA2D4, ALAD, CDKL3,
RPS2, COA6-AS1, ZKSCAN1, CLINT1, AL596094.1, FKBP1B, TBKBP1, SLC25A5, SCGN, STAG3, CIAO3, LINC01128, LYST, PTGES3, CHLSN, TMBIM1, CFAP69, GTF3C3, BOLA1, PACSIN2, SNORD46, GTF2A1-AS1, ATP2A2, LYL1, PIMREG,
CSNK1G3, SNORD3J, GCH1, SMCO4, MGME1, THAP7, ENSG00000245958, ENSG00000282836, TBCD, AKAP19, AC091979.2, ENSG00000279126, RGMB, CLEC16A, KIAA0825, TPGS1, ENSG00000253552, GCN1, URI1, LBR, SMIM7, POC1B-GALNT4, RPL36AL, ENSG00000263884, PDZD7,
RBM17, IRF9, CCR5AS, LOC102723305, DAP3, HEXA, PIGG, MTUS1, NES, RNPC3-DT, FAM171A2, FA2H, ZNF182, MAFB, ARX, MBD3L1, LOC124904048, EEF1AKMT1, ENSG00000214189, COL6A4P1, CLP1, METTL23, FAR1, SELENOK, ZNF678,
GALNT12, PVRIG, LINC00957, FMNL2, SH3PXD2A, PPA1, TGIF2, STEEP1, CXXC5, NOP9, FNIP2, INTS6, LGR4, AC113331.1, RNF40, GSPT1, ENSG00000217801, MIR7155, LCP2, ENSG00000270607, Z82214.1, DNAAF19, MCAM, LNC-LBCS, TIMM22,
GRIN3B, SLC25A36, ZC4H2, CPSF1, GFUS, LOC730098, ENSG00000259251, AC091271.1, C1QTNF1, MIR191, COQ3, PROS1, ZNF747, UQCC1, TACR1-AS1, SETDB2, ADAT1, TSPAN3, ENSG00000261423, ARHGEF10L, LINC00958, AC090527.3, NOL10, HOXA5, ARID1A,
AP000894.4, MPHOSPH10, CSRP1, ATP6V1G1, REPIN1, SHC2, HNRNPU, LSM14A, LOC124903667, GATA6, FOXA1, PARD6B, PRKN, PIK3R1, NPM3, LRIF1, ENSG00000238058, YARS1, BSX, MYH9-DT, ENGASE, GATA1, ENSG00000224647, FUT1, CRYAB,
CAPS2, MCU, MYO18A, ENSG00000234678, ZFP36, GREB1L, ZNF644, AMMECR1L, MAD1L1, TFAP4, CYP1A1, LOC124909425, SERPINF1, ENSG00000272259, AL358613.2, ART4, H2AZ1, REX1BD, TAL1, HOMER2, LINC00652, CALM3, PSRC1, AL645939.4, ZNF71,
ETFBKMT, ENSG00000282199, PHB1, ATOX1, SH3GLB1, YIPF1, ATXN2, GFM2, ZNF544, TOMM34, ZNF687-AS1, AL161937.1, TENT5C-DT, C18orf54, PCYT2, SLC9A6, SIRT2, CROT, ZNF554, MAP3K12, C19orf38, CSNK1A1, ELP6, SEC11A, PSMA5,
OGFR, PLAUR, PBX2, ZFP36L1, POU3F2, DYNLL1, ST13, YJU2, LOC124900275, PIPOX, AFMID, ENSG00000280671, POLA1, AC090844.2, SEC22A, FPGT, DNAAF1, ENSG00000264545, CLPB, SNX30-DT, KRR1, ENSG00000260498, ZNF443, COQ9, TTK,
REV1, PTPRK, TEF, COL27A1, IRF3, LOC101927793, UBE2V1P4, SLC33A2, AC008686.1, MCM7, CDC42SE2, ZC3H7A, LDHA, SPATA41, CNKSR3, NONO, CA1, ICAM4-AS1, AP4B1, ENSG00000283196, ENSG00000244627, DPH1, SEPTIN7P2, ENSG00000227195, SIVA1,
SH3TC1, AHDC1, MAP4K3-DT, PARP3, NANS, ENSG00000279744, ZNF737, VSIR, OAT, BBIP1, SCLY, HGH1, SERPINA1, CUL4A, LARP1, KCTD13, ARHGEF12, LSM8, ATG16L2, MTERF1, EEF1A1, SOS1, ENSG00000237525, VRK1, ENSG00000004866,
SPATS2, NIPAL1, CYP2E1, PPIF, UBE2D3, ZFAND3-DT, ATP5F1B, MRPL28, LSG1, COA5, CLTB, MIX23, U47924.2, CYREN, PRKRIP1, ACTN4, KPNA2, EBPL, KDM6A, PHOSPHO2, ENSG00000272657, SEH1L, LRP6, FAM86KP, KCNIP2,
CANX, NRBF2, RPRD1B, SETD1A, LOC101926907, SIRAL2, BRWD1, RFX1, TFCP2, PDE2A-AS1, AP003396.3, LOC124903031, KYNU, TXNL1, ENSG00000223804, AKAP3, ANAPC5, N4BP2L1, ANXA4, ENSG00000275406, SLC27A5, LAMTOR5-AS1, RANBP6, E4F1, CFAP276,
MIR449C, AKAP2, SHARPIN, GIT1, AL357140.2, ENSG00000272562, DTX3L, KLF1, RNF38, SLC1A5, DMXL2, ENSG00000237004, AL049597.2, H3-3B, CATIP, ENSG00000279865, PDF, ECSIT, AC135050.5, MCOLN1, FLNA, GNPAT, LINC00479, HES1, ASS1,
SPRED3, LSM1, MLYCD, ENSG00000269859, AC011481.1, NDFIP1, KRI1, ENSG00000273015, ATP6V0CP3, CPN2, SLC39A7, RPL11, TMEM50B, C19orf47, INPP5F, LRRIQ3, TUBGCP4, UBE4B, LINC00667, WDR3, CALCOCO1, RANBP10, VPS18, ENTPD5, H4C4,
ABTB1, NETO2, LINC01962, ELN, SACK1F, AP3B1, TMED10, LTBP3, ING2-DT, SFI1, ZFP91, COPS2, DTL, GREB1, CIT, KDM6B, KLKB1, STK38, UGDH, AL390294.1, AC009309.1, PSMD1, CCNC, PLCH1, KIF1C,
DSTYK, KANK4, UBE2Q2P1, ERI1, MACROH2A1, DSCC1, SH3KBP1, TMEM147-AS1, CS, MRPL21, CRKL, CSRNP1, PLIN2, FOSB, RUNDC3A, PWWP3A, SOCS6, NEK3, SYT4, GAA, TLE1, GLUD1P3, CAP1P2, IDH1, ALYREF,
PORCN-DT, MYL12-AS1, OXCT1, OTOP2, KANSL1, BICD1, RSL1D1, NDFIP2-AS1, DLL1, ANKRD11, MIR132, HES6, SNHG8, PCDHGB5, COX10-DT, YAP1, TXNL4B, METAP1D, LOC105375743, NDUFAF6, DNAAF5, DDX19A, ENSG00000237436, HDAC7, EIF1AD,
ZNF213-AS1, NEK4, ELF1, MAP3K8, IPO5, ENSG00000269755, PDHB, HIRIP3, C6orf89, PRR11, RNU5E-6P, MOCS2-DT, DDHD2, MS4A3, CHD2, MTERF3, FANCE, SORBS1, TAF2, ENSG00000182057, RPS17, ENSG00000272502, CPB2, AATF, KNSTRN,
TEX264, ENSG00000237945, FAM151B-DT, ARFGEF1-DT, SDHAF3, FRG1-DT, RNVU1-27, GINS1, SNHG29, AL358933.1, COG7, ANAPC2, RNASE4, ENSG00000283352, ENSG00000282206, CEP350, IGDCC4, REEP6, FKBP2, NAV2, BIK, PLEKHA8, GPX2, LFNG, BCORL1,
POGLUT1, RANBP9, SGCE, WT1-AS, ENSG00000166848, ENSG00000268784, HEATR1, COQ5, AP001267.4, LACTB2-AS1, RFX2, MIR3181, PTPA, SPI1, CDYL2, DDX27, RNU5D-1, RAET1K, NDUFB1, OIP5-AS1, TMEM147, RBSN, POLR2J4, SEMA7A, LAMC3,
ENSG00000259053, TARS2, ENSG00000154874, UBXN2A, PGRMC1, DIP2C-AS1, AC012306.2, CYRIB, UBA2, FARP2, MLXIPL, ENSG00000247324, KIF1B, HMGB2, RUFY4, GLTPD2, PHKG2, SOX18, ORC4, EME2, TAF3, ZNF48, PABIR2, PHACTR4, ENSG00000234928,
ENSG00000282804, TBC1D13, ANKRD13C, AL034428.1, SLC36A1, ENO3, SAMD10, WRAP73, ENSG00000279901, NOP10, VPS28, NDUFA6, SAMD4A, FAM110B, STX16-NPEPL1, LENG8-AS1, PER2, TSNAXIP1, BZW1-AS1, CCRL2, WDFY1, CA2, METTL8, ZSCAN31, SEC22C,
RPS16, ENSG00000277444, ANKS6, CLN5, BLM, FEM1B, AKAP1, LIN54, RPS20P28, MTHFD1L, SEC23A, JUNB, SIN3B, HMGA1, CALB1, TMEM70, SELENOV, UNC93B1, ENSG00000281938, Z93930.2, MOCS2, LYNX1, RNF19B, SEPTIN9, ZNF12,
MOCS1, ACP5, STAG2, TESMIN, FOXQ1, ZFYVE21, E2F6, STT3B, SDCCAG8, ENSG00000267395, NUF2, FBXO36, AC020978.5, RBPJ, PYCARD, MRPL45, GRIK4, PLAGL1, DLGAP4-AS1, WDR31, SLC25A4, RBM4, AC002310.4, ENSG00000233352, CYGB,
DESI1, TBL1XR1, ZNF490, TBP, ST6GALNAC2, LOC124900316, CIB4, BUD31, SLAIN2, ENSG00000228816, MKRN3, DCAF7, PIGV, NDUFAF5, SNRNP70, AL133396.2, TMEM39A, SMYD5, USP45, ENSG00000254635, ENSG00000258101, RRP1B, AC092675.2, OSER1-DT, ATOH8,
MIR1289-1, FAF1, RPL27, FARSA, PCID2, MYO15B, ITGB3BP, WDR5, TBC1D2B, ENSG00000249141, RPL23, NELFA, MAIP1, ZNF431, SECTM1, PSAP, SLC9A1, GPN3, RAMP1, DAAM1, MIR300, RBM34, NDUFS2, RNF44, LIG4,
CELF6, ZSCAN25, ENSG00000261071, ZFPM1, MYSM1, THEM4, CRTC3-AS1, ENSG00000248275, NOL4L, MBD2, ENSG00000280302, CD63-AS1, ESYT2, AL353708.1, PPAT, PRH1-PRR4, PHYH, ZNF668, LRRC41, CEROX1, A2M, DNAAF8, LRRC28, ENSG00000229970, PDCD6IP,
LOC124904411, LSR, GRM1, SLC22A9, SNORD26, VPS11, KAT7, NRXN2, LDLR, USP36, EAF1, SLC13A5, POU2F2, CCDC86P2, ZNF770, COMTD1, CREB1, NASP, PRRT3-AS1, MIR4672, ZER1, AC087239.1, INO80E, ENSG00000255921, BRAF,
CLIC4, COPS9, LPIN3, ENSG00000223503, AP2M1, AC254633.1, HSPBP1, EMG1-1, PTCH2, GTF2A1, MFSD12, RABL6, HDAC11-AS1, GPATCH4, FLJ38576, PGP, KRTAP5-5, BSG, CCDC124, ARL4A, ENSG00000235010, MRPL34, ABCB9, AC008608.2, RWDD1,
TRMT5, DBI, RPLP2P4, B4GALT7, IPO11, USP2-AS1, ZBTB10, ATG3, ENSG00000279747, COQ6, COPS8, RGCC, JRK, UFC1, KATNA1, DNAJC3-DT, LUC7L2, TBC1D31, LINC02458, GYPB, SNORD15A, RNF213-AS1, SNX4, CASP10, AP4M1,
ARID4B, VNN3P, IGF2BP3, PDE4C, HMGCS1, AMDHD2, EIF3I, CACNA1D, SCYL3, TBC1D17, SLC38A4-AS1, AP000781.1, NEURL4, YAF2, DENND2C, C1RL-AS1, ZNF507, RBM48, DIAPH1, ENSG00000258999, PEX2, ZNF593, GGPS1, ANKZF1, CD37,
PPP1R14A, FOSL2, ANKRD6, BCAR1, SEMA4C, TRADD, BNIP3, NPIPB2, EZH2, STIP1, KCNH2, BICRA, FCHSD2, NFATC3, PSMA6, ERLIN2, ANKRD13C-DT, RNU5E-1, IRF1, ZSWIM3, WDR24, LMNB1, ZMYM2, ELK4, QTGAL,
GPRC5B, FBXO41, P2RX4, ENSG00000232412, AL118558.3, DEXI, AC079305.1, GRAP2, ENSG00000268107, S100A1, GLCCI1, HTR5A, CCDC186, SAP30-DT, MIDEAS, PPP1R3F, TRAK2, TNFRSF10C, SLC14A1, PRR3, RNPS1, LINC02522, RPL17, LYPLAL1, TMEM248,
ARSG, RXRA, EIPR1, AL499627.1, DUT, RTN4, AD000671.3, ZKSCAN2, ZNF518A, CCDC136, RPL14, CCNA2, POLR3B, BCAN-AS2, ENSG00000258982, EIF2B4, LTBP2, VMA21, AC034102.6, LINC01923, ZNF747-DT, USP19, IL1R1, POLH, GMPPB,
LNPEP, CDC42SE1, PHYKPL, PAIP2, ALCAM, ZFR, EFEMP1, PRKCA, BPHL, TZMP1, SOX9, STYK1, TAF1A-AS1, LINC02613, ZFHX2, ARFGEF2, PRCP, RBM27, SORT1, CIAO1, KCNH6, ARPC4, SOCS7, AP5M1, SNORD58B,
SHF, RAD1, EEF2, TIMM50, ZNF284, KIF2C, AC005304.1, ENSG00000281162, TUBA1C, NEMF, LOC102723971, ARHGAP45, PINX1, GET4, CAD, ENSG00000176912, ZNF473, CDK18, WDR43, SLC4A2, HERC4, ABCD4, PPP1R15A, MRPL10, MRM1,
ZNF280A, ZNF549, GTF2B, RPF1, ITPKC, SPINT2, ATF7, NELFB, PKIB, ZNF444, IARS1, CCNG2, ARL1, CFAP298-TCP10L, PDZD9, CBLN3, MTCL1, NPAT, ENSG00000235790, RPL4, TAF13, ARL6IP6, ABCA1, CPE, INTS6-AS1,
AL513320.1, IL17D, QTRT2, MTX3, EIF4ENIF1, ZNF529-AS1, ABHD14A-ACY1, NAMPT-AS1, JOSD1, HRCT1, H2AC7, CCDC61, AP004609.3, AL355075.3, PYCR1, DEF6, KDM5D, PSMA7, RPPH1, EXOSC8, PACRG, ANO9, TNRC6B, MTDH, NOMO3,
HS3ST2, SHC1, ZNF230-DT, GALNT7, ATP8A1, UVSSA, TATDN3, H4C5, ENSG00000229582, PUF60, DNAAF3, TMEM121B, ENSG00000176222, CPAP, KCTD5, EFCAB14, SCAF11, RNU4ATAC, E2F2, NUP54, ATP5F1A, TCEA2, ENSG00000271855, AC100791.1, RPL21P43,
F3, CNTRL, PHAF1, FPR1, CLK1, CDC27, VSNL1, KAT5, MIR3131, SFXN5, RAB3IP, FNDC5, SAMTOR, RMC1, MOB1B, PEBP1, CCDC144CP, ZNFX1, CDCA7, NOLC1, TRIM37, AQP10, SRRM2-AS1, ENSG00000249494, AC103876.1,
ENSG00000263307, AC114803.1, ENSG00000269145, GPR39, THRAP3, BEX4, KRTCAP2, ENSG00000272273, SRI, AC145285.2, AC027031.2, INCA1, GALNT4, ACAT1, ENSG00000257830, CCDC71, ST3GAL4, ZNF875, ANPEP, ALG8, SLC46A1, ZNF343, EIF5A2, PFKFB3, SPATA33,
ITGB5, PEX1, ENSG00000261514, RELT, ESAM-AS1, PDGFA, ASB1, CENPW, SEC14L2, SLC39A11, ACOT8, ZCCHC14, RGS14, RBP4, MOB1A, WDR82, GTPBP6, ZNF629, MRPL48, IDH1-AS1, WBP2, LZIC, ENSG00000278077, IMPACT, TATDN2,
CFAP97, DCLRE1B, HYAL4, AC110769.2, FAM135B, GEMIN2, TNFRSF21, FAT1, IFT20, ZNF524, ENSG00000272853, CCDC22, SLC40A1, EI24, MCOLN3, SLC67A1, FUCA1, PABPC1, NIPSNAP1, TBC1D15, IGLV1-47, AL451085.1, SNORD59A, FHL1P1, PTCH1,
LNCMB1, PTPN12, DROSHA, CBLN2, LINC01767, OGDHL, HMGA2, FAM220A, C11orf98, CDC7, AP003419.3, TRAPPC10, REG4, RHBG, SBF2-AS1, PREPL, ENSG00000273106, TSKU-AS1, ENSG00000273998, THOC5, ATP6V1H, SLC71A3P, ENSG00000272523, HOXC10, ZC3H7B,
TRMT6, UBE2O, U2SURP, PLCD3, PRPS2, ZNF326, NDUFA7, LINC00216, GAB2, SLC41A1, ENSG00000273049, NUFIP2, ENSG00000229204, MIR3681HG, AAMDC, AL139099.4, DNAJC3, HDIP1, UBAP2, CAPN1-AS1, MRPL44, SPACA6, HEY2, SACK1H, ENSG00000278966,
HMGCL, ITGAL, POLA2, B4GALT5, RNF185, CREB3L2, SPMIP4, LACTB, DTNA, ENSG00000243024, CLCN6, ACTR5, THYN1, SGK1, VMAC, MTHFD1, ZNF565, LPGAT1-AS1, COA6, ENSG00000263370, PRPF3, ENSG00000230216, C8G, NUDT19, ENSG00000272741,
CDS2, SBNO2, PATZ1, LINC02391, ZNF230, UIMC1, BBS12, RPLP0, ZDHHC3, ZNF689, MYO3A, CCNDBP1, CDCA2, AGPAT3, ENSG00000177337, CSKMT, LMBRD1, ANKRD34C-AS1, RPGR, NSUN6, PFN2, GLMN, HTD2, TAF1B, PGCKA1,
ENSG00000257135, TEAD2, WDR25, ENSG00000260519, KNL1, MYL6, RBM42, NDOR1, DYSF, PANX1, RFC5, IER3, CRLF1, TMEM106B, AC073314.1, DMD, HCFC2, MFF-DT, UMPS, ENSG00000259984, RBL2, SPRR2D, GPR3, CTDSP2, MEF2C-AS1,
MTCH1, CHD9, CDC25C, FITM2, PLEKHM3, PPIP5K2, VGF, ZBTB20, SLC41A3, AL160313.1, P4HB, MRPL36, TXLNA, RBM3, LYSMD1, SDK2, AGT, PPP6R2, SNX1, TBC1D3P7, APP-DT, MRPL30, ENSG00000276386, GAR1, COX6C,
MALSU1, ZNF766, IER2, MARS1, SNORA21, TAPT1, MORC2, ENSG00000264772, SLC20A2, ELMO2, IREB2, RNF145, ZNF292, NEK7, LONP1, ZFP41, PARL, ADHFE1, PDXDC2P-NPIPB14P, FBL, CORO1C, CDKL4, SLC30A5, AGK, PRSS51,
ENSG00000116957, ABCA15P, BAIAP2, SMIM13, CLCN3, DENND10, LINC01275, RALBP1, SCN9A, RNU4-1, ATN1, ERGIC1, AC084125.1, TTC23, HSPH1, ZNF516, MED21, CIP2A, RAP2C, PSMG3-AS1, CYBC1, SCAF1, MAP3K14, C4orf36, KANSL2,
TIPE1, SLC60A2, SATB2, RPAP2, SGTA, NCDN, SERPINB6, KHNYN, AGBL5, CBFA2T3, RUNDC1, ENSG00000279268, IP6K2, AC015967.1, TOMM22, SHLD2, ERBB2, THAP10, FAM135A, MED12L, AL136172.1, TMEM177, HSD3B7, RGS9, LINC01732,
PC, PGAM1, POFUT3, TIMP1, MET, MPST, PBX1-AS1, BIRC2, ZNF638, DDX11L5, WDR11, FAM86FP, SFN, GATAD2B, SELENOI, AL138767.1, RHBDF1, LINC02128, AC126755.3, RTCB, POLRMT, TRAPPC8, ENSG00000151327, MED28, VPS9D1,
RRP9, PLCD1, BAK1, PLAGL2, SNRNP27, FAM222B, RNU1-1, MFN2, IPO4, CAPN1, ENSG00000152926, ACTMAP, FBXO32, DPM2, CDC16, EXO1, RPL38, OPLAH, RN7SL2, LOC101929698, RNF7, MYO1A, TMEM216, LTBR, NRSN2,
H2BC8, MIR6089, RPL28, GPATCH3, SOCS4, LINC02593, ZNF569, KAT6A, PPP1R3C, AC016027.1, TMEM200A, LMCD1, ENSG00000251118, AC002128.2, GPR155, KCTD21-AS1, VMA12, SH2B2, FMNL3, OSBP2, GPCPD1, AL354892.2, FDX1, TARS1, IRAK4,
NDUFB11, AMBP, SYNDIG1L, TMEM91, LINC01600, YTHDF2, EIF4G2, TTLL11, TP53I3, CHIT1, MAT2B, POC1A, GRAMD2B, UNKL, P3H3, RPL17-C18orf32, EVI5L, ZNF701, AGAP3, MCM4, ZBTB38, SAMD3, SCRT1, MOB3A, HIF1A,
FCRLB, LINC02210, MRPS31P5, TTC24, COG5, PTMA, DLG2, ENSG00000280916, LOC105369728, LTB4R2, TRA2A, ENSG00000244239, ENSG00000236617, MLST8, ENSG00000248740, LINC02324, HUS1, RNF123, TRA2B, HOXD8, ACBD7, FAM117A, FN1, CADM1, SYNE3-AS1,
SRSF5, MICA, ABHD2, TMED7-TICAM2, TMED9, SRD5A3-AS1, ENSG00000251685, GBX2, PGAM5, TSNARE1, TSR2, AC020931.1, MMS22L, NUP214, FAH, SNAP29, SLC52A3, FMR1-AS1, AC211476.2, CIDEB, NDUFA9, WHR1, TIMM9, APEX1, DRAXIN,
ENSG00000244513, IPO7, CDYL, ADD3, VRK2, PXT1, PSMD9, MED16, CASP9, FAHD2A, DECR1, PIP4K2C, PSME4, FAM187A, FGL1, CLDN7, EIF3M, ENSG00000228933, STK4-DT, RRP7BP, STT3A-AS1, IGF2R, FGD5-AS1, COMMD8, TMEM179B,
ZNF227, RNGTT, HSPE1, SCN3B, KIN, ENSG00000256030, MAPT, PCLAF, AC083880.1, NEBL, SIAH2, ZNF775-AS1, ENSG00000267598, UICLM, HIVEP1, KNOP1, COL4A6, SCFD2, RORC, CCL27, PAPSS2, PRR14L, MYL6B-AS1, AC016907.2, AC008897.2,
RGS2, MPRIP, RIBC1, CTR9, RMP24, PDE7B-AS1, MIR4664, MSMO1, ENSG00000278050, ZNF354A, ZEB2-AS1, B4GALT4, AGPS, NSFL1C, SECISBP2, IPO9, RPL23A, TMEM208, RPS9, AC010205.1, SPTAN1, DISP3, ICAM3, ENSG00000276718, CD274,
ENSG00000232756, COX5B, MCRS1, GPR158, PIK3IP1, TRIM46, ATMIN, CHMP1A, LINC01168, INPP5D, ID2-AS1, ARF6, HMGCR, OGA, TAPT1-AS1, TXNDC15, CARNMT1, IMPA1, TUFM, ATP6V1G2-DDX39B, ENSG00000261427, FAM239A, SPPL2A, KDSR, TNPO2,
PRR4, ACO1, DYRK4, RPS6P17, ATP6V0B, STX6, CDC42EP2, ADPGK, SUDS3, OMA1, ENSG00000273217, COX7C, TRNT1, SRD5A1, HSPA1B, ABALON, AC080013.5, AC016773.1, OSBPL1A, ENSG00000273249, FO704657.1, PPARD, GLYR1, USH1G, ARHGEF37,
THAP7-AS1, IFT54, ECT2, CAP2, PEX19, OTUD3, SEMA6B, DCTPP1, WDR74, LOC124904072, LACTB2, ENSG00000259319, TLE5, AL732314.6, GTF2E2, AGO1, ENSG00000255182, ENSG00000271040, GART, APC, C12orf76, ARK2N, TECPR1, UBE2E1, PDRG1,
ATE1, NOSIP, STARD9, DHRS1, ZNF341-AS1, NOL11, PPP6R3, RN7SL832P, PVT1, GSTK1, SMOC1, ENSG00000272888, TBC1D8, BKGD, ENSG00000279174, COL4A2, MIR548H2, PCGF5, AC106028.2, COG3, AIDA, B4GALNT1, KCTD3, BRPF1, ENSG00000261431,
DFFA, POM121L2, CRPPA-AS1, TAGLN2, COMMD9, ANKRD23, ENSG00000259280, MAF1, MORN4, TOMM40, KMT2D, ENSG00000254553, LRRC71, HS1BP3, AKR1C1, AC091045.1, PUS1, RPL13P5, TRBV14, UQCC4, HMGN4, S100P, ENSG00000276784, LMAN1, FNIP1,
MEST, WDR55, NABP2, MIR4437, ZAP70, CALM1, LSM12, UBTF, ENSG00000223734, MC5R, AFF4, CLUH, NCEH1, C1orf35, TXNRD2, FGA, MAPK1IP1L, ARL8B, LINC01322, NAPA, NUP153, PACS1, PNPO, MIR5696, ENSG00000228903,
LATS2, WASHC4, MRGPRG-AS1, TMEM134, LOC105375992, MAFA, ATAD3B, ANKRD36, SLC2A2, SAT1, POFUT1, ANKRD16, PCSK7, SYNPO, NCR3LG1, ENSG00000186184, PSMB1, RPL3, MANBA, LBX2-AS1, HSPB6, SIPA1L1, HRH3, FDPS, MIR4665,
PNN, DDI2, CCDC77, SDHAF1, ATF7-NPFF, PHB2, MYD88, ENSG00000204060, AC124067.4, BIRC7, DDX51, PRIMPOL, MRPS34, EIF4G1, ZMIZ1-AS1, ENSG00000229947, NTF3, CDKN1A, ENSG00000149557, SH3BP5L, CIAO2B, LINC00863, EDRF1-DT, ENSG00000249673, ENSG00000064489,
BCL6, DDX41, VIRMA, CHAMP1, VEZT, AC026691.1, ENSG00000261420, FBLL1, PNPT1, ZIM2, HSPB1, GTPBP3, KRABD4, ENSG00000228043, PTPN11, CUEDC2, C2CD2, ICAM2, UTP11, AMD1, XPC, ENSG00000269921, LINC02015, TMEM101, HNRNPA3,
ENSG00000253172, GALNT1, EPHB3, ENSG00000224277, PAQR4, SMG1P1, FMO5, PPAN-P2RY11, ENSG00000258256, IGFL2-AS1, AC004825.2, TIMM10, FANCA, PNPLA8, RNVU1-6, RAB4A-AS1, PTMS, CYCS, ENSG00000261522, RBBP4, SCRN2, CCNI, POTEF, ENSG00000235945, BCAP31,
SERPINB9, SLC27A3, H2AC20, STAM2, ATG4A, CFAP36, MMS19, FRMD4A, UTP15, CFAP74, SFR1, S1PR2, TRAF6, GLT8D2, NOL8, HNRNPLL, FAM13A, PRMT3, SPATA2L, GSTP1, STARD7, SLC13A3, P4HA1, ENSG00000260170, AC008522.1,
DNM1, ACTR8, EXOC3L1, NOC2L, ATP6V0D1, RFPL2, USP31, PPM1A, TXNRD1, AMZ2P1, ABCB7, TCP11L2, SP5, MYO3B-AS1, AC004233.2, ENSG00000256632, AGMAT, PPP4R3B-DT, AC092431.1, RNF128, YES1, RNU6-728P, TMEM38A, AL356488.2, MIR4525,
MIR4695, TMCC1-DT, B3GNT3, AZI2, CST9, MAMDC2, ENSG00000240429, DNAJC28, GNB5, IPO9-AS1, HSF1, MRPL46, SLC12A2-DT, ENSG00000255585, AC233992.3, RNA5SP493, UBE2J2, TUBA1B, TBX10, ENSG00000249740, ENSG00000232022, PARP2, CLPTM1L, SOCS1, TRGV7,
SHCBP1, RPH3A, TNS1, EIF4EBP2, DAGLB, RRP15, ATF3, SAPCD2, KPNA4, RPL34-DT, DNAAF6, FUBP1, USP33, CHD8, ENSG00000228274, ENSG00000224505, TTLL13, NAA40, AGO3, H2AC6, RNU6-678P, ADSS1, PLEKHM1, HAUS5-DT, ENSG00000255790,
TCIM, ADCK1, AC022098.2, GGN, MTFMT, CDK9, TNFRSF10D, ZNF799, GGTA1, ENSG00000282024, AC008403.3, LIMCH1, ZNF771, ZFAND5, GSX1, PLOD3, ZC3H15, SEPTIN10, MAPK11, CEP76, UTP20, SLC7A7, TM4SF5, MATN1, TMC8,
PARP10, NIPSNAP2, ENSG00000242073, GTF3C2, SPMIP6, ENSG00000273432, HSD11B1L, ST3GAL1, ARF5, PEMT, IGSF9, DENND5A, VDAC3, DNAH14, AC138466.1, NPRL2, AC064807.3, ENSG00000272524, MARCKS, MIR5188, CAB39, PPP3CB-AS1, PRMT2IP, DCAF16, PAPOLA,
IFT38, RPS2P46, WDR59, BATF2, RELL1, C10orf88, PPP1R16A, ARHGEF40, MHENCR, ANKMY1, RPS20P29, DDX19A-DT, KLHDC3, MYO19, SNORD43, NUMBL, KLHL42, JAK2, ZNF461, DNAAF3-AS1, TTLL12, C18orf32, NIPA2, PELI1, SERAC1,
PLVAP, RP9, SRSF6, GREB1L-DT, PTK6, H3-3A, PLEKHA8P1, UNC50, CDRT15P3, C8orf82, MEIS1, GNAQ, PRCC, ENSG00000250222, BPNT1, B4GALT1-AS1, NDUFA12, MTAP, ENSG00000272162, ELOVL1, DOCK7, ENSG00000267036, STK38L, TNFRSF1A, ENSG00000232624,
DNER, AC009961.1, C5orf63, ENSG00000212127, RXFP3, HAL, ALG14, TCEANC, CNGA1, AGAP1-IT1, MYC, ENSG00000164053, AURKAIP1, DSP-AS1, RGL2, DHRS4-AS1, ENSG00000235663, RPL26L1-AS1, KCTD14, ZNF416, TRIM56, SNORA13, ENSG00000263917, TMEM18, ZFP82,
GDI1, TK1, PTGES2, CHRM1-AS1, GLUD1, ENSG00000253917, ADAP2, USP6NL, ZSWIM1, THOC1, SPRYD4, PNKP, ENSG00000279584, TEX22, ADD2, MSRB1, EXD3, AGK-DT, NR2F1-AS1, CSNK2A2, NAGK, FAAP100, SMOX, LRRC1, MIR4453HG,
CTNS, DNAAF9, BBLN, PHRF1, ZNF318, DNMT1, ZSCAN9, CAPN10, FNDC3B, AC015871.4, USP10, IL7, LINC02863, BANP, PRAME-AS, ZBTB37, NOS3, SLCO4A1, ENSG00000276991, SLC31A2, AP3D1, AL135905.1, MIR3613, SENP3, SLC25A35,
GOLGA8A, PPP1R14C, SPSB1, BMS1P4, TEX38, SEPTIN7-DT, DUSP1, ZNG1B, ZNF160, ANGPTL8, NECAB3, TNK2, BORCS7, PKM, ZBTB45, HAUS2, CAB39L, ANKRD20A5P, TBC1D20, ENSG00000253320, CORO1B, CCL3-AS1, PLK2, RN7SKP192, EMD,
NCAPG, SLC44A1, ZNF839, CENPE, ENSG00000215158, ZNF599, MPDU1-AS1, FAM131A, PARP11, STARD3, ENSG00000226242, SSH1, DPH7, MIR7849, DHX37, SAE1, ADAM22, AC074044.1, DIAPH3, ZNF407-AS1, PTGR3, ENSG00000272277, UBR3, CGB2, CTNND1,
NUDT5, MAFF, NAP1L1, SOX9-AS1, CNOT12, GLB1L, FAXDC2, SLC30A1, FNTA, SLC25A3, GSE1, CAND1, PTPN4, POMP, ENSG00000278982, SNORA78, SLC25A45, SRGAP3, Z99774.1, COL4A5, TSPAN9, NPY1R, PMS2, SKA2, HIRA,
ENSG00000263934, ENSG00000264057, TRMT1L, SNHG4, CFAP99, KAZALD1-DT, SEC61G-DT, PTPN21, ZSCAN2, NMNAT1, TNPO3, MARCHF4, NFKBIA, C2orf76, PCSK4, AC134772.1, NBR1, SNORA16A, AP1S1, CYB561A3, ZNF790, CLASP1, VASP, PRRC2C, PPIE,
MTF2, BMI1, ROBO1, LDHD, LRRC37B, PPP1R1B, EIF4A2, ENSG00000227492, DDX55, NBPF14, POLE3, GOLGA7B-DT, CRBN, GABARAPL1, CD164, ENSG00000273537, PIP4P2, TVP23C, SIRT6, ZNF136, PROX1, CSMD3, LOC101927344, CCS, CYB5R3,
C2CD4A, RNVU1-26, ENSG00000233236, PI16, WASHC2FP, ENSG00000229140, SMYD2, AC103952.1, SNAI3-AS1, MIR320A, ENSG00000249345, SOAT1, CEP120, ENSG00000236519, LSM14B, POLR3D, NEK2-DT, COMMD2, FRG1, GTF3C4, PLD3, CISH, CD46, ITM2C, SPA17,
ABL1, FAM199X, PRDM10, PDCD6IPP2, BAZ2A, TDRKH-AS1, PLAG1, RPL8, HSP90AB1, LOC124901355, IBA57, LIMS2, AQR, ENSG00000063587, EXOG, RRAGC, SNORD101, WWP2, ENSG00000268133, MEPCE, KXD1, CLEC4OP, ENSG00000274760, TSEN15, TCFL5,
SPECC1, PCDHB2, FAM237A, PLSCR2, SAAL1, SLC2A1-DT, ENSG00000218027, DHX16, CLDN14-AS1, MARK2, PRSS27, JSRP1, WIPF2, UBE2S, SPECC1-DT, HYCC1, ENSG00000245526, CAMK2B, SLC60A2-DT, TXNIP, ENSG00000236352, NAA60, AC007663.3, AL137856.1, MIEN1,
TNFAIP8, TUT1, ARRDC3-AS1, KPTN, PINK1, PRODH2, ENSG00000280417, FADS1, CLHC1, ENSG00000236269, AL365436.2, TCF3, PSMC1, DBNL, TRIM58, CC2D2B, ENSG00000215447, ENSG00000167774, ENSG00000268858, KIRREL2, VMP1, TAX1BP1, AC005229.4, MTMR4, MYBL2,
ERAL1, H2BC15, ITM2A, UGT2B4, ENSG00000229539, DNAJC27-AS1, CDKN1B, ENSG00000269110, ENSG00000238166, ARMC8, DAPK2, SEC63, RNPC3, PCDHGC3, AP000347.2, P4HA2, ZNF540, SLC26A8, NRBP1, TANC1, METTL15, CRIP1, AARSD1, ELOA-AS1, MTBP,
ZNF396, ENSG00000246560, ENSG00000279886, UBALD2, TMBIM6, TIAL1, ENSG00000270316, KIF3B, RITA1, SLC29A1, ENSG00000239985, COPA, CFAP53, NUTM2A-AS1, ADNP2, SNU13, RBM6, ENSG00000240050, MICU1, BCL2L2, TAFA2, AL357314.1, R3HDM2-DT, MRM2, RPS24,
LACC1, MRPS12, ERVK3-1, COL16A1, MCM8-AS1, PSMA3-AS1, PDCD7, RWDD3, ENSG00000275386, MED24, RNASE11, POLR3H, APP, LINC00898, C8orf33, ATP8B1, CES5A, ANKRA2, ENSG00000250339, TTC41P, CTXN2, THOC2, TVP23C-CDRT4, TMEM245, POLR2M,
LINC01285, CSTF3-DT, SLC68A1, RRN3, AARS1, ETHE1, NHSL3, MTRFR, SMARCD3, PIERCE1, ZFYVE28, ZCCHC2, FBXO38, NAA35, LOC100505942, SLC25A51, EFNA4-EFNA3, GRAMD1C, TFEB, SMARCAD1, ZNF613, ZNF225, LOC107984948, DAB2IP, SLC35F5,
ANKS1B, AC098934.4, NDUFB10, AL161669.1, NDUFV1-DT, SKIDA1, ALDH3A2, ZFPL1, PPP1CC, FRG1JP, POP7, NAXD, ABHD18, SNRPC, CHCHD2P1, LRRC49, MARS2, VSTM2L, ENSG00000267737, PTOV1-AS1, CENPL, PDGFD, AC011445.2, GLRX2, PHF13,
AL158847.1, CFAP46, TMC7, EWSR1, COA3, PDE4D, ENSG00000218617, PDGFB, STAP2, PPP5D1P, TFPT, ENKD1, CCDC14, RBMXL1, SNHG5, DAGLA, C6orf62, CIC, ENSG00000186369, MTNAP1, MXD1, LRIG1, SEMA6A, DPY19L4, GRIN2A
